Organism: Homo sapiens
Source: miEAA, NPInter mature

microRNAs (32):
- hsa-miR-103a-2-5p
- hsa-miR-107
- hsa-miR-1253
- hsa-miR-126-3p
- hsa-miR-146b-3p
- hsa-miR-149-3p
- hsa-miR-16-2-3p
- hsa-miR-20a-3p
- hsa-miR-2115-3p
- hsa-miR-26b-3p
- hsa-miR-29a-3p
- hsa-miR-29b-2-5p
- hsa-miR-29c-3p
- hsa-miR-3136-5p
- hsa-miR-338-3p
- hsa-miR-361-3p
- hsa-miR-374a-3p
- hsa-miR-379-3p
- hsa-miR-424-3p
- hsa-miR-4458
- hsa-miR-4500
- hsa-miR-495-3p
- hsa-miR-544a
- hsa-miR-548c-3p
- hsa-miR-551b-3p
- hsa-miR-561-3p
- hsa-miR-618
- hsa-miR-621
- hsa-miR-622
- hsa-miR-892b
- hsa-miR-934
- hsa-miR-98-5p

microRNA set: ERCC6
